microRNA set: P02788 Xanthine and guanine salvage pathway
Species: Homo sapiens
Database: miEAA, miRWalk Pathways mature

microRNAs (10):
hsa-miR-1-3p, hsa-miR-124-3p, hsa-miR-1296-5p, hsa-miR-133a-3p, hsa-miR-16-5p, hsa-miR-186-5p, hsa-miR-193b-3p, hsa-miR-196a-5p, hsa-miR-30c-5p, hsa-miR-34a-5p
